Gene list: HNF4A human tf ARCHS4 coexpression
Species: Homo sapiens
Database: Enrichr library ARCHS4 TFs Coexp
Set type: genes whose expression correlates most with the named gene across public RNA-seq samples
Resource: http://amp.pharm.mssm.edu/archs4

Genes (299):
A1CF, A2M, AADAC, ABCC2, ABCC6, ABCC6P1, ABCG5, ABCG8, ACAA1, ACE2, ACOX1, ACSL5, ACSM2A, ACSM2B, ACSM5, ACY1, ADAMDEC1, ADGRG7, ADH1C, ADH6, AGFG2, AGMAT, AGT, AGXT, AHSG,
AKR7A3, ALB, ALDOB, AMBP, AMN, ANG, ANGPTL3, ANKS4B, ANPEP, AOC1, AOX1, APCS, APOA5, APOB, APOBEC1, APOC4-APOC2, APOH, APOM, ARHGEF16, ARSL, ASGR1, ASGR2, ASL, ATP8B1, B3GALT5,
B3GNT3, BAAT, BAIAP2L2, BHMT2, BTNL3, BTNL8, C1orf115, C2, C2orf72, C3, C4B_2, C5, C8A, C8B, CAPN5, CCDC68, CCL15-CCL14, CCL25, CDH17, CDHR2, CDHR5, CDX1, CDX2, CEACAM1, CES2,
CES3, CFI, CGN, CHDH, CHP2, CLCA1, CLDN7, CLRN3, CP, CPB2, CPN1, CPN2, CREB3L3, CYP2C18, CYP2C9, CYP3A4, CYP3A5, CYP4F12, CYP4F2, CYP8B1, DEFA6, DGAT1, DHRS11, DPEP1, DPYS,
DQX1, DUSP9, EHHADH, ENPEP, ENPP7, ENTPD5, ENTPD8, EPB41L4B, EPCAM, EPHX2, EPS8L2, EPS8L3, ERBB3, F10, F11, F12, F13B, F2, F5, F7, FABP2, FAM3B, FAM3D, FCGBP, FGA,
FGFR4, FGG, FGL1, FMO5, FOXA3, FTCD, FUT3, G6PC1, GBA3, GCKR, GCNT3, GIPC2, GJB1, GLYCTK, GMDS, GOLT1A, GPA33, GPT, GPX2, GSTA1, GUCA2A, GUCY2C, HABP2, HAO1, HEPH,
HGD, HHLA2, HKDC1, HMGCS2, HNF4G, HPN, HPR, HPX, HRG, HSD11B2, HSD17B2, HYAL1, IHH, IL22RA1, INAVA, INHBC, ISX, ITIH1, ITIH2, ITIH3, ITIH4, ITLN1, KHK, KNG1, KRT20,
LGALS4, LRRC19, LRRC31, LRRC66, LYPD8, MAOA, MAT1A, MEP1A, MEP1B, MISP, MLXIPL, MOGAT2, MST1, MST1P2, MTARC2, MTMR11, MTTP, MUC13, MUC17, MUC2, MUC3A, MYH14, MYO1A, MYO1D, MYO5B,
NAT2, NHERF4, NR1H4, NR1I2, NXPE1, OLFM4, ORM1, ORM2, OTC, PAH, PBLD, PCK1, PCK2, PCSK6, PHGR1, PIGR, PLA2G12B, PLEKHG6, PLG, PLS1, POR, PPP1R14D, PRAP1, PROC, PROZ,
PRR15L, PTPRH, RAB17, RBP4, REG4, RNF128, RP11-400G3.5, RP11-407N17.3, RRBP1, SAA4, SDCBP2, SELENOP, SEMA4G, SERPINA1, SERPINA11, SERPINA4, SERPINA6, SERPINC1, SERPIND1, SERPINF2, SI, SLC13A2, SLC13A5, SLC15A1, SLC17A4,
SLC22A1, SLC23A1, SLC26A3, SLC28A1, SLC2A2, SLC38A3, SLC39A14, SLC39A5, SLC51B, SLC5A1, SLC5A9, SLC67A1, SLC6A19, SLC7A9, SLC9A3, SMLR1, ST6GALNAC1, SULT2A1, TAT, TF, TM4SF20, TM4SF5, TM6SF2, TMEM176A, TMEM176B,
TMEM37, TMEM45B, TMEM54, TMEM82, TMIGD1, TMPRSS6, TRIM15, TRIM31, TSPAN8, TST, UGT1A4, UGT2A3, UGT2B10, UGT2B17, UGT2B4, UGT2B7, UNC5CL, USH1C, VIL1, VTN, XDH, XPNPEP2, ZG16, ZNF511-PRAP1
